Organism: Xenopus laevis
Source: Gene Ontology annotations
Aspect: biological process
Evidence codes: ISS sequence or structural similarity

Genes annotated directly (1):
- stk10.S (serine/threonine kinase 10 S homeolog): acts upstream of or within, ISS

GO term: regulation of lymphocyte migration
Any process that modulates the frequency, rate or extent of lymphocyte migration.
Identifier: GO:2000401
Parent terms: is a regulation of mononuclear cell migration
Regulates: regulates lymphocyte migration
